Organism: Schizosaccharomyces pombe
Source: PomBase single-locus phenotype annotations

Genes whose perturbation gives this phenotype (8):
- mal3 (microtubule-binding protein Mal3): mal3delta (deletion, microscopy) PMID:23087209
- clp1 (Cdc14 family protein phosphatase Clp1): clp1delta (deletion, microscopy) PMID:11448769; clp1delta (deletion, microscopy) PMID:15265986
- byr4 (two-component GAP Byr4): byr4+ (wild_type, Overexpression, microscopy) PMID:8682866; byr4-7A (amino_acid_mutation, Not assayed or wild type, microscopy) PMID:24920823
- bgs1 (primary septum and spore wall linear 1,3-beta-glucan synthase catalytic subunit Bgs1): cps1-191 (unknown, Not assayed or wild type, microscopy) PMID:12791993
- skb15 (p21-activated protein kinase inhibitor Skb15): skb15+ (wild_type, Overexpression, microscopy) PMID:11389855
- sid2 (serine/threonine protein kinase (NDR family) Sid2): sid2-250 (amino_acid_mutation, Not assayed or wild type, microscopy) PMID:23087209
- dma1 (mitotic spindle checkpoint ubiquitin ligase Dma1): dma1-GFP (fusion_or_chimera, Not assayed or wild type, microscopy) PMID:29975113
- ppc89 (protein Ppc89): ppc89-3 (amino_acid_mutation, Not assayed or wild type, microscopy) PMID:39471327; ppc89-2 (amino_acid_mutation, Not assayed or wild type, microscopy) PMID:39471327

Phenotype: telophase nuclear clustering
A physical cellular phenotype observed in the vegetative growth phase of the life cycle in which the daughter nuclei formed by mitosis cluster in the middle of the cell during telophase. Normally, daughter nuclei move away from the cell division site during mitotic telophase.
Identifier: FYPO:0003245
Synonyms: daughter nuclei clustered at cell division site during mitotic telophase; kissing nuclei; nuclear clustering during mitotic telophase; nuclei clustered at cell division site during mitotic telophase
Parent terms: is a mislocalized nucleus during vegetative growth
